Phenotype: Visual acuity no light perception
Species: Homo sapiens
Database: Human Phenotype Ontology gene annotations
Identifier: HP:0030553
Parent terms: is a Visual acuity test abnormality

Genes with this phenotype in their diseases (2):
- DHX38 (DEAH-box helicase 38): retinitis pigmentosa 84 (OMIM:618220, 4/4)
- RPGRIP1 (RPGR interacting protein 1): Leber congenital amaurosis 6 (OMIM:613826, 1/1)
